GO term: negative regulation of protein export from nucleus
Species: Homo sapiens
Database: Gene Ontology annotations
Description: Any process that stops, prevents, or reduces the frequency, rate or extent of the directed movement of proteins from the nucleus into the cytoplasm.
Identifier: GO:0046826
Synonyms: down regulation of protein export from nucleus; down-regulation of protein export from nucleus; downregulation of protein export from nucleus; negative regulation of protein export from cell nucleus; negative regulation of protein export out of nucleus; negative regulation of protein transport from nucleus to cytoplasm
Parent terms: is a negative regulation of nucleocytoplasmic transport; is a regulation of protein export from nucleus; is a maintenance of protein location in nucleus; is a negative regulation of intracellular protein transport
Regulates: negatively regulates protein export from nucleus
Aspect: biological process
Evidence codes: IDA direct assay; IGI genetic interaction; IMP mutant phenotype

Genes annotated directly (5):
- SP100 (SP100 nuclear body protein): involved in, IMP PMID:17245429
- PARK7 (Parkinsonism associated deglycase): involved in, IGI with MAP3K5, DAXX (has input DAXX; part of regulation of oxidative stress-induced neuron intrinsic apoptotic signaling pathway) PMID:15983381
- FAM76B (family with sequence similarity 76 member B): involved in, IMP PMID:37643469
- RANGAP1 (Ran GTPase activating protein 1): involved in, IDA PMID:16449645
- BARD1 (BRCA1 associated RING domain 1): involved in, IDA PMID:15265711
